Organism: Homo sapiens
Source: GenCC gene-disease validity submissions

Genes (2):
- ABCC9 (ATP binding cassette subfamily C member 9): strong (autosomal dominant, Ambry Genetics); definitive (autosomal dominant, ClinGen) PMID:22608503 PMID:22610116; strong (autosomal dominant, Labcorp Genetics (formerly Invitae)) PMID:246980 PMID:22608503; supportive (autosomal dominant, Orphanet) PMID:22608503 PMID:22610116; 2 more
- KCNJ8 (potassium inwardly rectifying channel subfamily J member 8): strong (autosomal dominant, Labcorp Genetics (formerly Invitae)) PMID:24176758 PMID:24700710; supportive (autosomal dominant, Orphanet) PMID:24176758 PMID:24700710; strong (autosomal dominant, PanelApp Australia) PMID:24176758 PMID:24700710; strong (autosomal dominant, G2P) PMID:24176758 PMID:24700710

Disease: hypertrichotic osteochondrodysplasia Cantu type
Identifier: MONDO:0009406
